# protein K63-linked ubiquitination

Organism: Danio rerio
Source: Gene Ontology annotations
Aspect: biological process
Evidence codes: IBA biological aspect of ancestor; IDA direct assay; IEA electronic annotation; ISS sequence or structural similarity

A protein ubiquitination process in which a polymer of ubiquitin, formed by linkages between lysine residues at position 63 of the ubiquitin monomers, is added to a protein. K63-linked ubiquitination does not target the substrate protein for degradation, but is involved in several pathways, notably as a signal to promote error-free DNA postreplication repair.

Genes annotated directly (7):
- traf2a (Tnf receptor-associated factor 2a): involved in, IEA
- ube2v1 (ubiquitin-conjugating enzyme E2 variant 1): acts upstream of or within, IDA PMID:22055568
- ube2v2 (ubiquitin-conjugating enzyme E2 variant 2): acts upstream of or within, IDA PMID:22055568 | involved in, IBA
- peli3 (pellino E3 ubiquitin protein ligase family member 3): involved in, IBA
- traf2b (Tnf receptor-associated factor 2b): involved in, IEA
- skp2 (S-phase kinase-associated protein 2, E3 ubiquitin protein ligase): involved in, IEA
- aktip (akt interacting protein): involved in, IBA

Genes annotated directly: involved in, ISS (7):
- kcmf1 (potassium channel modulatory factor 1)
- rnf152 (ring finger protein 152)
- rnf168 (ring finger protein 168)
- rnf213a (ring finger protein 213a)
- rnf8 (ring finger protein 8, E3 ubiquitin protein ligase)
- traf6 (TNF receptor-associated factor 6)
- znf598 (zinc finger protein 598)

Shown not to apply (1):
- lnx2b (ligand of numb-protein X 2b): acts upstream of or within, IDA PMID:19668196

Identifier: GO:0070534
Synonyms: protein K63-linked polyubiquitination
Parent terms: is a protein polyubiquitination
